Curated Gene Ontology annotations of one organism
Evidence codes: ISS sequence or structural similarity

cytoplasm (cellular component, GO:0005737)
- hspb1 (Heat shock protein beta-1): located in, ISS

nucleus (cellular component, GO:0005634)
- hspb1: located in, ISS

protein folding (biological process, GO:0006457)
- hspb1: involved in, ISS

identical protein binding (molecular function, GO:0042802)
- hspb1: enables, ISS

protein folding chaperone (molecular function, GO:0044183)
- hspb1: enables, ISS

protein homodimerization activity (molecular function, GO:0042803)
- hspb1: enables, ISS

Organism: Poeciliopsis lucida
